# pillar cell degeneration

Organism: Mus musculus
Source: Mouse Genome Informatics, Mammalian Phenotype annotations of single-gene genotypes

degeneration or loss of the supporting cells that form the inner and outer walls of the tunnel in the organ of Corti

Genes whose perturbation gives this phenotype (8):
- Adgrv1 (adhesion G protein-coupled receptor V1): Adgrv1<tm1Pwh>/Adgrv1<tm1Pwh> PMID:16775142
- Gata3 (GATA binding protein 3): Gata3<tm1Gsv>/Gata3<+> PMID:15207274
- Sod1 (superoxide dismutase 1, soluble): Sod1<tm1Cep>/Sod1<tm1Cep> PMID:10466888
- Ercc6 (excision repair cross-complementing rodent repair deficiency, complementation group 6): Ercc6<tm1Gvh>/Ercc6<tm1Gvh> PMID:25762674
- Ocm (oncomodulin): Ocm<tm1.1Ddsi>/Ocm<tm1.1Ddsi> PMID:26843644
- Atp2b2 (ATPase, Ca++ transporting, plasma membrane 2): Atp2b2<Obv>/Atp2b2<Obv> PMID:18974863
- Pou4f3 (POU domain, class 4, transcription factor 3): Pou4f3<tm1Xia>/Pou4f3<tm1Xia> PMID:15254021; Pou4f3<ddl>/Pou4f3<ddl> PMID:15254021
- Espn (espin): Espn<je>/Espn<je> PMID:1636414

Identifier: MP:0004586
Parent terms: is a abnormal pillar cell morphology
